NONHSAG052183
Homo sapiens, miEAA, NPInter precursor

microRNAs (4):
hsa-mir-98, hsa-mir-107, hsa-mir-6766, hsa-mir-6838
